Organism: Homo sapiens
Source: Alliance of Genome Resources disease annotations
Evidence codes: IAGP association of genotype and phenotype

Associated genes (1):
- MICOS13 (mitochondrial contact site and cristae organizing system subunit 13): implicated, IAGP

Disease: combined oxidative phosphorylation deficiency 37
A combined oxidative phosphorylation deficiency characterized by hypotonia, failure to thrive, liver disfunction, and neurodegeneration that has material basis in homozygous or compound heterozygous mutation in MICOS13 on chromosome 19p13.3.
Identifier: DOID:0111499
Synonyms: COXPD37; MICOS13-RELATED CONDITION; MITOCHONDRIAL HEPATO-ENCEPHALOPATHY
Parent terms: is a autosomal recessive disease; is a combined oxidative phosphorylation deficiency
